GO term: transcription factor AP-1 complex
Species: Homo sapiens
Database: Gene Ontology annotations
Description: A heterodimeric transcription factor complex composed of proteins from the c-Fos, c-Jun, activating transcription factor (ATF) or JDP families. The subunits contain a basic leucine zipper (bZIP) domain that is essential for dimerization and DNA binding. Jun-Fos heterodimers bind preferentially to a heptamer consensus sequence (TPA responsive element (TRE)), whereas Jun-ATF dimers bind the cyclic AMP responsive element (CRE) to regulate transcription of target genes.
Identifier: GO:0035976
Synonyms: Activating protein 1 complex; AP-1 complex; AP1 complex; transcription factor AP1 complex
Parent terms: is a RNA polymerase II transcription regulator complex
Aspect: cellular component
Evidence codes: IDA direct assay; IEA electronic annotation; IMP mutant phenotype; IPI physical interaction

Genes annotated directly (6):
- FOS (Fos proto-oncogene, AP-1 transcription factor subunit): part of, IDA PMID:10508860; IMP PMID:26514923; IPI PMID:7816143; IPI PMID:9510247; 1 more
- FOSL2 (FOS like 2, AP-1 transcription factor subunit): part of, IDA PMID:16327802
- JUN (Jun proto-oncogene, AP-1 transcription factor subunit): part of, IDA PMID:10508860; IDA PMID:16327802; IMP PMID:26514923; IPI PMID:7816143; 3 more
- JUNB (JunB proto-oncogene, AP-1 transcription factor subunit): part of, IDA PMID:10508860; IEA
- JUND (JunD proto-oncogene, AP-1 transcription factor subunit): part of, IDA PMID:10508860; IEA
- NFATC2 (nuclear factor of activated T cells 2): part of, IPI PMID:9510247
